monoatomic ion transmembrane transport
Rattus norvegicus, Gene Ontology annotations

A process in which a monoatomic ion is transported across a membrane. Monatomic ions (also called simple ions) are ions consisting of exactly one atom.

Identifier: GO:0034220
Synonyms: ion membrane transport; transmembrane ion transport
Parent terms: is a monoatomic ion transport; is a transmembrane transport
Child terms with annotated genes: establishment or maintenance of transmembrane electrochemical gradient (12); monoatomic cation transmembrane transport (674); monoatomic anion transmembrane transport (139)
Aspect: biological process
Further genes annotated only to more specific terms: 702
Evidence codes: IBA biological aspect of ancestor; IDA direct assay; IEA electronic annotation; IMP mutant phenotype; ISO sequence orthology; ISS sequence or structural similarity

Genes annotated directly (16):
- Asic1 (acid sensing ion channel subunit 1): acts upstream of or within, ISO | involved in, IMP PMID:19074149
- Asic3 (acid sensing ion channel subunit 3): acts upstream of or within, ISO | involved in, IDA PMID:16234233; IEA
- Chrna7 (cholinergic receptor nicotinic alpha 7 subunit): involved in, IEA; IBA; ISO
- Cnga3 (cyclic nucleotide gated channel subunit alpha 3): involved in, IDA PMID:11387380
- Glra2 (glycine receptor, alpha 2): involved in, IEA; ISO
- Htr2b (5-hydroxytryptamine receptor 2B): involved in, IDA PMID:1505525
- Kcnc2 (potassium voltage-gated channel subfamily C member 2): involved in, IDA PMID:17855760
- Kcnh1 (potassium voltage-gated channel subfamily H member 1): involved in, IDA PMID:24495567
- Kcnk3 (potassium two pore domain channel subfamily K member 3): involved in, IEA; ISO
- Kcnq3 (potassium voltage-gated channel subfamily Q member 3): acts upstream of or within, ISO | involved in, IMP PMID:15304482
- P2rx1 (purinergic receptor P2X 1): involved in, IMP PMID:14625300
- Ryr2 (ryanodine receptor 2): involved in, IMP PMID:19116207
- Slc12a1 (solute carrier family 12 member 1): involved in, IDA PMID:16275913
- Slc26a5 (solute carrier family 26 member 5): involved in, IDA PMID:11274441
- Tmem120a (transmembrane protein 120A): involved in, ISS; ISO
- Trpm5 (transient receptor potential cation channel, subfamily M, member 5): acts upstream of or within, ISO | involved in, ISO

Genes annotated directly: involved in, IEA (70):
Ang, Atp13a4, Atp13a5, Atp6v1f, Calhm1, Calhm3, Calhm5, Catsper1, Catsper2, Catsper3, Catsper4, Clca2, Clca4, Clcnka, ENSRNOG00000065235, Gabra1, Gabra2, Gabra3, Gabra4, Gabra5, Gabra6, Gabrb1, Gabrb2, Gabrb3, Gabrd,
Gabre, Gabrg1, Gabrg2, Gabrg3, Gabrp, Gabrq, Gabrr1, Gabrr2, Gabrr3, Gjc1, Gjd3, Glra1, Glra3, Glra4, Glrb, Gria1, Gria2, Gria3, Gria4, Grid1, Grid2, Grik1, Grik2, Grik3, Grik4,
Grik5, Kcnq4, Lasp1, Piezo1, Piezo2, S100a6, Sfxn1, Sfxn2, Sfxn3, Sfxn4, Sfxn5, Tmc3, Tmc4, Tmc5, Tmc6, Tmc7, Tmem37, Tmem63a, Tmem63b, Tpte2

Genes annotated directly: acts upstream of or within, ISO (4):
- Slc24a5 (solute carrier family 24 member 5)
- Asic2 (acid sensing ion channel subunit 2)
- Kcnq2 (potassium voltage-gated channel subfamily Q member 2)
- Slc24a2 (solute carrier family 24 member 2)

Genes annotated directly: involved in, IEA; IBA (17):
- Chrna1 (cholinergic receptor nicotinic alpha 1 subunit)
- Chrna10 (cholinergic receptor nicotinic alpha 10 subunit)
- Chrna2 (cholinergic receptor nicotinic alpha 2 subunit)
- Chrna3 (cholinergic receptor nicotinic alpha 3 subunit)
- Chrna4 (cholinergic receptor nicotinic alpha 4 subunit)
- Chrna5 (cholinergic receptor nicotinic alpha 5 subunit)
- Chrna6 (cholinergic receptor nicotinic alpha 6 subunit)
- Chrna9 (cholinergic receptor nicotinic alpha 9 subunit)
- Chrnb1 (cholinergic receptor nicotinic beta 1 subunit)
- Chrnb2 (cholinergic receptor nicotinic beta 2 subunit)
- Chrnb3 (cholinergic receptor nicotinic beta 3 subunit)
- Chrnb4 (cholinergic receptor nicotinic beta 4 subunit)
- Chrnd (cholinergic receptor nicotinic delta subunit)
- Chrne (cholinergic receptor nicotinic epsilon subunit)
- Chrng (cholinergic receptor nicotinic gamma subunit)
- Htr3a (5-hydroxytryptamine receptor 3A)
- Htr3b (5-hydroxytryptamine receptor 3B)

Genes annotated directly: involved in, ISO (4):
Anxa6, Gja1, P2rx4, Trpv1

Shown not to apply (1):
- Mlc1 (modulator of VRAC current 1): involved in, ISO
